# trans, trans-farnesyl diphosphate biosynthetic process

Organism: Canis lupus familiaris
Source: Gene Ontology annotations
Aspect: biological process
Evidence codes: IBA biological aspect of ancestor; IEA electronic annotation

The chemical reactions and pathways resulting in the formation of 2-trans,6-trans-farnesyl diphosphate from prenyl diphosphate.

Genes annotated directly (1):
- FDPS (farnesyl diphosphate synthase): involved in, IBA; IEA

Identifier: GO:0045337
Synonyms: farnesyl diphosphate anabolism; farnesyl diphosphate biosynthesis; farnesyl diphosphate formation; farnesyl diphosphate synthesis
Parent terms: is a phospholipid biosynthetic process; is a terpenoid biosynthetic process; is a farnesyl diphosphate metabolic process; is a dimethylallyl diphosphate metabolic process
